# ash1 (absent, small, or homeotic discs 1) (part 3 of 3)

Organism: Drosophila melanogaster
Source: TFLink, small- and large-scale evidence

Targets, continued:
meigo, Mekk1, melt, Meltrin, Membrin, Men, Men-b, MEP-1, Mer, Mesh1, MESK2, MESR3, MESR4, MESR4-RB, MESR6, Met, MetRS, MetRS-m, Mettl14, Mettl2, Mettl3, Mettl4, mew, Mfap1, mfas,
mfas-RG, mfas-RJ, mfas-RK, mfas-RO, Mfe2, mfr, mfrn, MFS10, MFS14, MFS15, MFS16, MFS17, MFS18, MFS3, Mgat1, Mgat2, Mgat3, Mgat4a, mge, mgl, mGluR, mgr, Mgstl, Mgstl-RA, mh,
Mhcl, mi, Mi-2, mia, mia-RA, mia-RB, mib1, mib2, Mic26-27, Mical, MICAL-like, MICU1, MICU3, mid, mIF2, mIF3, Miga, milt, mim, mindy3, Mink, mino, mio, Mio-RE, Miox,
mip120, mip130, mip40, Mipp2, Miro, mirr, Mis12, Mitf, Mitofilin, mkg-p, Mkk4, Mkp, MKP-4, Mkp3, Mkrn1, Mks1, Mlc-c, mld, mld-RA, mldr, mle, Mlf, Mlh1, mlt, MME1,
Mmp1, Mmp1-RC, Mmp1-RD, Mmp2, Mms19, mms4, mmy, mnb, MnM, Mnn1, Mnr, Mnt, Mo25, Mob2, Mob3, Mob4, Moca-cyp, Mocs1, Mocs2A, Mocs2B, mod, mod(mdg4), modSP, Moe, mof,
moi, mol, Mon1, mon2, Mondo, moody, moon, mop, mor, mora, morgue, Mov10, MP1, Mpc1, Mpcp2, Mpi, Mpp6, Mppe, Mps1, mr, mRF1, MRG15, MrgBP, Mrgn1, mri,
mrj, mrn, mRNA-cap, MRP, Mrp4, mRpL1, mRpL10, mRpL11, mRpL12, mRpL13, mRpL14, mRpL15, mRpL16, mRpL17, mRpL18, mRpL19, mRpL2, mRpL2-RA, mRpL20, mRpL21, mRpL22, mRpL23, mRpL24, mRpL27, mRpL27-RA,
mRpL28, mRpL3, mRpL30, mRpL32, mRpL33, mRpL34, mRpL35, mRpL36, mRpL37, mRpL38, mRpL39, mRpL4, mRpL40, mRpL41, mRpL42, mRpL43, mRpL44, mRpL45, mRpL46, mRpL47, mRpL48, mRpL49, mRpL50, mRpL51, mRpL52,
mRpL53, mRpL54, mRpL55, mRpL9, mRpS10, mRpS11, mRpS14, mRpS16, mRpS17, mRpS18A, mRpS18B, mRpS18C, mRpS2, mRpS21, mRpS22, mRpS23, mRpS24, mRpS25, mRpS26, mRpS28, mRpS29, mRpS30, mRpS31, mRpS33, mRpS34,
mRpS35, mRpS5, mRpS6, mRpS7, mRpS9, mRRF1, mRRF2, mrt, Mrtf, Mrtf-RC, mrva, ms(3)K81, msb1l, MSBP, msd1, msd5, Msh6, msi, msi-RB, msk, msl-1, msl-2, msl-3, msn, Msp300,
msps, MsrA, mst, Mst36Fa, Mst36Fa-RA, Mst85C, Mt2, mt:ATPase6, mt:ATPase8, mt:CoI, mt:CoII, mt:CoIII, mt:Cyt-b, mt:ND3, mt:ND4L, mt:ND5, MTA1-like, Mtap, Mtch, mtd, mtDNA-helicase, mTerf3, mTerf5, MTF-1, mtgo,
mth, Mthfs, mthl1, mthl10, mthl14, mthl15, mthl2, mthl3, mthl5, mthl7, mthl9, Mtl, mtm, Mtmr6, MtnA, Mgtor, Mtp, Mtpalpha, Mtpbeta, Mtr4, mts, mtsh, mtSSB, mTTF, mtTFB1,
mtTFB2, mu2, mub, muc, mud, Mul1, Mulk, Mur11Da, Mur2B, mura, mura-RC, mus101, mus101-RA, mus201, mus301, mus302, mus304, mus312, mus81, muskelin, mute, Muted, mv, Mvb12, Mvd,
Mvl, mwh, mxc, mxc-RA, mxt, Myb, Mybbp1A, Myc, myd, Myd88, myo, Myo28B1, Myo31DF, Myo61F, Myo95E, MYPT-75D, mys, Mys45A, Myt1, N, Naa15-16, Naa20A, Naa30A, Naa35, Naa40,
Naa60, Naa80, Nab2, nac, Nacalpha, nAChRalpha7, nAChRbeta3, NaCP60E, nAcRbeta-21C-RB, Nadk1a, Nadk1b, Nadk2, Nadsyn, Nagk, Naglu, nahoda, nahoda-RB, Nak, NANS, Nap1, NaPi-III, Naprt, NAT1, Naus, Naxd,
Naxe, Nbr, nbs, NC2alpha, NC2alpha-RA, NC2beta, Nca, Ncc69, ncd, nclb, ncm, Ncoa6, Nct, ND-13A, ND-13B, ND-15, ND-18, ND-19, ND-20, ND-23, ND-24, ND-30, ND-39, ND-42, ND-49,
ND-51, ND-75, ND-ACP, ND-AGGG, ND-ASHI, ND-B12, ND-B14, ND-B14.5A, ND-B14.5B, ND-B14.7, ND-B15, ND-B16.6, ND-B17, ND-B17.2, ND-B18, ND-B22, ND-B8, ND-MLRQ, ND-MNLL, ND-MWFE, ND-PDSW, ND-SGDH, Ndae1, Ndc1, Ndc80,
Ndf, Ndfip, NdufA3, NdufV3, neb, Neb-cGP, nebu, Nedd4, Nedd8, nej, Nek2, Nelf-A, NELF-B, Nelf-E, Nemp, nemy, Neos, Nep1, Nep7, Nepl12, Nepl19, Nepl20, Nepl21, Nepl3, Nepl4,
Nepl8, Nepl9, nero, nes, nesd, net, NetA, NetB, neur, Neurl4, Nf-YA, Nf-YB, Nf-YC, Nf1, NFAT, Nhe1, Nhe2, Nhe3, NHP2, NijA, NijB, NimB1, NimB4, NimB5, NimC3,
Nin, ninaD, ninaG, NiPp1, Nipped-A, Nipped-B, Nipsnap, NitFhit, nito, NK7.1, NKAIN, nkd, NLaz, Nle, Nlp, nmd, Nmd3, Nmda1, Nmdmc, nmdyn-D6, nmdyn-D7, Nmnat, nmo, Nmt, Nnf1a,
Nnf1b, Nnk, Nnp-1, Noa36, noc, Noc1, nocte, nod, noi, nolo, nom, Non1, Non2, Non3, nonA, nonA-l, nonC, Nop17l, nop5, Nop56, Nop60B, nopo, Nopp140, norpA, Nost,
not, Not1, Not1-RE, Not10, Not11, Not3, Np, NP15.6, Npc1a, Npc2a, Npc2b, Npc2e, Nph, Npl4, Nplp2, Nprl2, Nprl3, Nrd1, Nrg, Nrk, nrm, Nrt, nrv1, nrv2, Nrx-1,
Nrx-IV, Ns1, Ns2, Ns3, Ns4, NSD, Nse1, Nse4, Nsf2, nsl1, nSMase, nst, Nsun2, Nsun5, Nt5a, Nt5b, Nt5c, Ntan1, ntc, Ntf-2, Ntf-2r, Nthl1, Ntmt, NTPase, NtR,
NtR-RA, Nuak, nub, Nubpl, NUCB1, nudC, nudE, nuf, nuf-RB, Nuf2, Nufip, Nufip-RA, Nulp1, numb, Nup107, Nup133, Nup153, Nup154, Nup160, Nup188, Nup205, Nup214, Nup35, Nup358, Nup37,
Nup43, Nup44A, Nup50, Nup54, Nup58, Nup62, Nup75, Nup93-1, Nup93-2, Nup98-96, Nurf-38, nwk, nwk-RA, nxf2, Nxf3, nxf4, Nxt1, O-fut1, O-fut2, oaf, Oat, Oatp30B, Oatp30B-RC, Oatp58Dc, Oatp74D,
obe, Obp47b, Obp56b, Obp93a, Obp99b, Obp99c, oc, ocm, Ocrl, Oda, Odj, Oga, Ogdh, Ogg1, ogre, okr, olf186-M, Oli, omd, opa, Opa1, opa1-like-RA, Opbp, opm, Optix,
or, Or49b, Or59a, Or67b, Or71a, Or88a, Orai, orb, orb-RA, orb-RD, orb2, Orc1, Orc2, Orc3, Orc4, Orc5, Orc6, Orcokinin, Orct, Orct2, ORF1, orion, ORMDL, Orp8, osa,
Osbp, Oscillin, Oseg1, Oseg6, osi, Osi2, osp, Ost48, OstDelta, Ostgamma, osy, Ote, otp, out, ova, ox, OXA1L, Oxp, oxt, oys, p, p115, p120ctn, p120ctn-RA, p130CAS,
p130CAS-RA, p190, p24-1, P32, p38a, p38b, p47, p53, P58IPK, P5CDh1, P5cr, P5cr-2, p8, Pa1, pAbp, Pabp2, pad, Paf-AHalpha, Paics, pain, Paip1, Paip2, Pak, Pak3, Pal1,
pall, pan, PAN2, PAN3, Panx, papi, PAPLA1, Papss, Papss-RD, Papst2, par-1, par-6, Parg, Paris, park, Parp1, parvin, pasha, pasha-RA, pasi1, pasi2, Pask, Past1, Past1-RB, Pat1,
path, Patj, Patr-1, Patronin, Patsas, pav, Pax, Pax-RF, Pbgs, pbl, Pbp45, Pbp49, Pbp95, Pc, PCB, Pcd, Pcf11, Pcf11-RA, pch2, PCID2, Pcif1, pck, pck-RC, Pcl, pcm,
Pcmt, PCNA, PCNA2, pcs, pcx, Pcyt1, PDCD-5, Pdcd4, Pde11, Pde8, Pde9, pdgy, Pdha, Pdhb, Pdi, Pdk, Pdk1, pdm3, Pdp, Pdp1, Pdrg1, pds5, Pdss2, Pdxk, PDZ-GEF,
pea, peb, Pect, Pef, peg, PEK, pelo, Pen, pen-2, peng, Pep, Pepck, Pepck2, Peritrophin-A, pes, Pex1, Pex10, Pex11, Pex11c, Pex12, Pex13, Pex14, Pex16, Pex19, Pex2,
Pex23, Pex3, Pex5, Pex6, Pez, Pez-RA, Pfas, Pfdn1, Pfdn2, Pfdn4, Pfdn5, Pfdn6, Pfk, Pfrx, Pfrx-RA, Pgam5, Pgant1, pgant10, Pgant3, Pgant35A, Pgant5, Pgant6, Pgant7, Pgant9, PGAP1,
PGAP2, PGAP3, PGAP5, pgc, Pgd, Pgi, Pgk, Pglym78, Pgm1, Pgm2a, PGRP-LA, PGRP-LB, PGRP-LC, PGRP-LD, PGRP-LF, PGRP-SA, PGRP-SD, PGS1, ph-d, ph-d-RB, ph-p, PH4alphaEFB, Phae1, Phax, Phb1,
Phb2, PheRS-m, Phf5a, Phf7, PhKgamma, PhKgamma-RA, pho, phol, phr, phr6-4, Phs, phtf, Phyhd1, PI31, Pi3K21B, Pi3K59F, Pi3K68D, Pi3K92E, Pi4KIIalpha, Pi4KIIalpha-RB, Pi4KIIIalpha, pic, PICK1, pico, Picot,
pie, Piezo, Pif1, Pif1A, Pif1B, PIG-A, PIG-B, PIG-C, PIG-F, PIG-G, PIG-H, PIG-K, PIG-L, PIG-M, PIG-N, PIG-O, PIG-P, PIG-Q, PIG-S, PIG-T, PIG-U, PIG-V, PIG-Wa, PIG-Wb, PIG-X,
PIG-Z, pigeon, pigs, Pih1D1, pim, Pink1, Pino, pins, pinta, PIP4K, pippin, pira, Pis, Pisd, pit, pita, Pits, Pitslre, piwi, pix, Pk92B-RC, Pka-C1, Pka-C3, Pka-R1, Pka-R2,
pkaap, Pkc53E, Pkc98E, PKD, Pkn, Plap, Plc21C, PLCXD, Pld, Pld3, Pldn, Plekhm1, PlexA, plexA-RB, PlexB, Pli, pll, Plod, Plp, plu, plum, plx, Plzf, PMCA, Pmi,
PMP34, Pms2, pn, Pngl, PNKP, Pnn, PNPase, pnr, pns, pnt, pnut, PNUTS, Poc1, pod1, poe, Pof, PolA1, DNApol-epsilon, DNApol-epsilon-RA, PolA2, PolD1, PolD3, POLDIP2, PolE1, PolE2, PolE4, PolG2,
PolH, PolI, polo, PolQ, Polr1A, Polr1B, Polr1C, Polr1D, Polr1E, Polr1F, Polr1H, Polr2A, Polr2B, Polr2C, Polr2D, Polr2E, Polr2F, Polr2G, Polr2H, Polr2I, Polr2J, Polr2K, Polr2L, Polr2M, Polr3A,
Polr3B, Polr3C, Polr3D, Polr3E, Polr3G, Polr3H, Polr3I, Polr3K, PolrMT, polybromo, polybromo-RA, PolZ1, PolZ2, Pomp, pon, pont, Pop1, Pop2, Pop4, Pop5, por, porin, POSH, Poxm, Pp1-87B,
Pp1alpha-96A, Pp2A-29B, PP2A-B'-RC, PP2A-B'-RK, Pp2B-14D, PP2C, Pp2C1, Pp4-19C, Ppa, ppan, Ppat-Dpck, Ppcdc, Ppcs, PpD3, Pph13, ppk12, ppk29, ppk5, ppl, Ppn, PPO3, Ppox, PPP1R15, PPP4R2r, pps,
pps-RA, Ppt1, Ppt2, PpV, pr, prage, PRAS40, Prat, PrBP, prd1, pre-mod(mdg4)-AA, pre-mod(mdg4)-AB, pre-mod(mdg4)-AD, pre-mod(mdg4)-AE, pre-mod(mdg4)-B, pre-mod(mdg4)-C, pre-mod(mdg4)-E, pre-mod(mdg4)-G, pre-mod(mdg4)-H, pre-mod(mdg4)-I, pre-mod(mdg4)-J, pre-mod(mdg4)-K, pre-mod(mdg4)-L, pre-mod(mdg4)-N, pre-mod(mdg4)-O,
pre-mod(mdg4)-P, pre-mod(mdg4)-T, pre-mod(mdg4)-U, pre-mod(mdg4)-V, pre-mod(mdg4)-W, pre-mod(mdg4)-X, pre-mod(mdg4)-Y, pre-mod(mdg4)-Z, prel, Prestin, Prestin-RA, prg, Prim2, primo-1, Prip, PRL-1, prod, prominin-like, ProRS-m, Prosalpha2, Prosalpha3, Prosalpha4, Prosalpha5, Prosalpha6, Prosalpha7,
Prosap, Prosbeta1, Prosbeta2, Prosbeta2R2, Prosbeta3, Prosbeta4, Prosbeta5, Prosbeta6, Prosbeta7, Prp16, Prp18, Prp19, Prp3, Prp31, Prp38, Prp40, Prp4k, Prp5, Prp6, Prp8, Prps, Prtl99C, prtp, Prx2, Prx3,
Prx4, Prx5, Prx6005-RA, Prx6a, Prx6c, ps, ps-RK, Psa, Psa-RA, Psa-RC, Psc, Psf1, Psf2, Psf3, Psi, psidin, PSMG1, Psn, psq, Pss, pst, pst-RE, Pstk, ptc, Pten,
pths, Ptip, PTP-ER, Ptp10D, Ptp4E, Ptp4E-RC, Ptp52F, Ptp61F, Ptp69D, Ptp99A, Ptpa, Ptpa-RA, Ptpmeg, Ptpmeg2, PTPMT1, Ptth, Ptx1, puc, puf, pug, pum, puml, Pur-alpha, Pus1, Pus10,
Pus7, put, put-RA, Pvf2, Pvf3, Pvr, Pvr-RA, Pvr-RF, px, px-RC, pxb, Pxn, Pxt, pyd, pyd-RJ, pygo, PyK, Pym, pyr, Pyroxd1, pyx, pzg, QC, QIL1, qkr54B,
qkr58E-1, qkr58E-2, qkr58E-3, qless, qm, qsm, Qsox1, qtc, r, r-l, r2d2, Rab1, Rab10, Rab11, Rab11-RB, Rab14, Rab18, Rab19, Rab2, Rab21, Rab21-RC, Rab23, Rab26, Rab27, Rab3-GAP,
Rab30, Rab32, Rab35, Rab39, Rab4, Rab4-RB, Rab40, Rab5, Rab6, Rab7, Rab8, Rab8-RA, Rab9, Rabex-5, RabGGTa, RabGGTb, RabX1, RabX6, Rac1, Rac2, Rack1, Rad1, Rad17, Rad17-RA, rad201,
Rad23, rad50, Rad51D, Rad9, Rae1, Raf, RAF2, RagA-B, RagC-D, Rala, RalGPS, Ran, Ranbp16, Ranbp21, RanBP3, RanBPM, RanGAP, ranshi, ranshi-RA, Rap1, Rap2l, RapGAP1, raptor, raptor-RA, ras,
Ras64B, Ras85D, RasGAP1, raskol, rasp, Rassf, RASSF8, Rat1, rau, Ravus, raw, rb, Rb97D, Rbbp5, Rbcn-3A, Rbcn-3B, Rbf, Rbf2, Rbfox1, Rbm13, Rbp1, Rbp1-like, Rbp2-RB, Rbpn-5, Rbsn-5,
Rca1, Rcc1, Rcd-1, Rcd1, Rcd1-RC, Rcd2, Rcd4, Rcd5, Rchy1, rdgA, rdgB, rdgBbeta, Rdh1, rdog, rdx, rec, Reck, RecQ4, RecQ4-RA, RecQ5, RecQ5-RB, red, ReepA, ReepB, Reepl1,
ref(2)P, Ref1, REG, Reg-2, Reg-5, Regnase-1, regucalcin, regucalcin-RD, Rel, Remo, rempA, Rep, Reph, repo, Reps, rept, REPTOR, REPTOR-BP, retinin, retm, retn, Rev1, Rexo5, RfC3, RfC38,
RfC4, RFeSP, Rfk, Rfx, Rfx-RA, rg, Rga, Rgk1, Rgl, rgn, rgr, rgr-RA, Rh3, Rh4, Rh5, Rhau, rhea, rhea-RA, Rheb, rhi, rho, rho-4, rho-6, rho-6-RB, rho-7,
Rho1, RhoBTB, RhoGAP100F, RhoGAP15B, RhoGAP15B-RB, RhoGAP16F, RhoGAP18B, RhoGAP18B-RD, RhoGAP19D, RhoGAP54D, RhoGAP68F, RhoGAP71E, RhoGAP92B, RhoGAP93B, RhoGAPp190, RhoGDI, RhoGEF2, RhoGEF2-RD, RhoGEF3, RhoGEF4, RhoL, RhoU, Ric, RIC-3, ric8a,
Rich, rictor, Rif1, Rift, rig, Rilpl, Rim2, rin, ringer, Rint1, RIOK1, RIOK2, Rip11, Ripalpha, rl, Rlb1, Rlip, RluA-2, Rm62, Rme-8, Rme-8-RA, RN-tre, RNASEK, RNaseX25, RNaseZ,
Rnb, Rnf11, Rnf146, RNF220, rngo, rnh1, Rnmt, rno, Rnp4F, RnpS1, RnrL, RnrS, ro, robl, robls54B, robo-RB, robo1, robo2, Roc1a, Roc2, rod, Roe1, rogdi, roh, Rok,
rols, Root, Rop, roq, rost, row, Rox8, RPA1, RPA2, RPA3, Rpe, Rph, Rpi, rpk, rpk-RA, RpL10, RpL10Ab, RpL11, RpL12, RpL13, RpL13A, RpL14, RpL15, RpL15-RB, RpL17,
RpL18, RpL18A, RpL19, RpL21, RpL22, RpL23, RpL23A, RpL24, RpL24-like, RpL26, RpL27, RpL27A, RpL28, RpL29, RpL3, RpL30, RpL31, RpL32, RpL34a, RpL34b, RpL35, RpL35-RA, RpL35A, RpL36, RpL36A,
RpL37-1, RpL38, RpL39, RpL4, RpL40, RpL41, RpL5, RpL6, RpL7, RpL7-like, RpL7A, RpL8, RpL9, RpLP0, RpLP0-like, RpLP1, RpLP2, Rpn1, Rpn10, Rpn11, Rpn12, Rpn13, Rpn2, Rpn3, Rpn5,
Rpn6, Rpn7, Rpn8, Rpn9, Rpp14a, Rpp14b, Rpp20, Rpp21, Rpp25, Rpp30, RpS10a, RpS10b, RpS11, RpS12, RpS13, RpS14a, RpS14b, RpS15, RpS15Aa, RpS15Ab, RpS16, RpS17, RpS18, RpS19a, RpS19b,
RpS2, RpS20, RpS21, RpS23, RpS24, RpS25, RpS26, RpS27, RpS27A, RpS28a, RpS28b, RpS29, RpS3, RpS30, RpS3A, RpS4, RpS5a, RpS6, RpS7, RpS8, RpS9, Rpt1, Rpt2, Rpt3, Rpt3R,
Rpt4, Rpt4-RA, Rpt5, Rpt6, Rpt6R, Rrp1, Rrp4, Rrp4-RA, Rrp40, Rrp42, Rrp45, Rrp46, Rrp47, Rrp5, Rrp6, Rrp6-RB, Rs1, Rsbp15, Rsf1, Rsph1, rswl, Rtc1, RtcB, rtet, Rtf1,
RtGEF, Rtnl1, Rtnl1-RD, Rtnl2, rtv, Rubicon, rudhira, rumi, rump, run, rush, rut, rux, ry, RYBP, RyR, S, S1P, S2P, S6k, S6kII, S6KL, SA1, Sac1, Saf-B,
Saf6, Saf6-RA, SAK, salm, salr, sals, Sam-S, SamDC, Samtor, Samuel, san, Sans, santa-maria, santa-maria-RA, Sap-r, Sap130, Sap30, Sap47, Sar1, Sara, Sarm, Sas-4, Sas-6, Sas10, sau,
sav, sax, sax-RA, sax-RB, Saysd1, sba, Sbat, sbb, Sbds, Sbf, sbm, Sbp2, sbr, Sc2, Sc2-RA, SC35, SC35-RB, scaf, scaf6, SCaMC, Scamp, SCAP, SCAR, SCAR-RA, scat,
SCCRO3, SCCRO4, Sce, sced, scf, Scgalpha, Scgbeta, Schip1, schlank, SclA, SclB, Scm, scny, SCOT, Scox, ScpX, Scr, scra, scramb1, scramb2, scrib, scro, Scsalpha1, Scsalpha2, ScsbetaA,
ScsbetaG, scu, scyl, sd, sda, Sdc, SdhA, Sdhaf3, SdhB, SdhBL, SdhC, SdhD, sds22, sdt, sdt-RB, sea, Sec10, Sec13, Sec15, Sec16, Sec20, Sec22, Sec23, sec24-RA, Sec24AB,
Sec24CD, Sec3, Sec31, Sec5, Sec6, Sec61alpha, Sec61beta, SEC61G1, Sec61gamma, Sec63, Sec71, Sec8, Secp43, SecS, sei, Seipin, sel, SelG, SelR, SelT, Sem1, Sema1a, Sema1b, Sema2a, Sema5c,
senju, sens-2, Sep4-RG, Sep5-RB, Septin1, Septin2, Septin4, Septin5, Ser, SERCA, Serinc, SerRS, SerT, sesB, Sesn, Set, Set1, Set2, Set8, Setd3, Setx, SF1, SF1-RA, SF2, Sf3a1,
Sf3a2, Sf3b1, Sf3b2, Sf3b3, Sf3b5, Sf3b6, sfl, Sfmbt, Sfp24F, Sfp26Ad, Sfxn1-3, Sfxn2, Sgf11, Sgf29, sgg, sgl, sgll, Sgs3, Sgsh, Sgt, Sgt1, Sh3beta, SH3PX1, shams, Shark,
Shawn, Shc, shd, shep, shf, shg, shi, Shmt, shn, shn-RC, shop, shot, shps, shrb, Shrm, shtd, shu, shv, sicily, sick, side-II, side-IV, side-VII, SIDL, sif,
Sik2, Sik3, Sil1, sima, simj, Sin-RC, Sin1, Sin3A, sina, sinu, sip1, sip2, sip2-RC, sip2-RD, sip3, Sirt1, Sirt2, Sirt4, Sirt6, Sirt7, Sirup, siz, Sk2, skd, Ski6,
SKIP, Skp2, SkpA, SkpB, skpB-RA, sktl, sky, sl, slbo, Slbp, Slc25A46a, Slc45-1, SLC5A11, Sld5, sle, slgA, Slh, sli, Slik, slim, Slimp, Slip1, SLIRP1, SLIRP2, sll,
Slmap, slmb, slmo, slo, SLO2, Slob, sloth2, slp1, slp2, slpr, Slu7, slv, slx1, sm, SmB, SMC1, SMC2, SMC3, SMC5, SMC6, SmD1, SmD2, SmD3, SmE, SmF,
smg, Smg5, Smg6, smid, Smn, smo, Smox, smp-30, Smr, Sms, SMSr, Smu1, Smug, Smurf, Smyd3, Smyd4-1, Smyd4-3, Smyd4-4, Smyd5, sn, snama, Snap24, Snap29, Snapin, snf,
SNF4Agamma, sni, Snm1, sno, Snoo, Snoo-RD, Snp, sNPF, Snr1, Snrk, snRNP-U1-70K, snRNP-U1-C, SNRPG, Snup, Snx1, Snx16, Snx17, Snx21, Snx27, Snx3, Snx6, snz, so, sob, Sobp,
Socs16D, Socs16D-RA, Socs36E, Socs44A, Sod1, Sod2, Sod3, Sodh2, sofe, sog, sol, solo, Son, sordd1, Sos, soti, sotv, Sou, sov, sowah, Sox102F, Sox14, Sox21a, Sox21b, SoxN,
SoYb, Sp1, SP1173, Sp212, sp3, spag, Spag1, SPARC, spartin, spas, Spase12, Spase22-23, Spase25, Spc105R, Spc105R-RA, Spc25, spd-2, spdi, SpdS, Spec2, speck, spel1, spen, Spf30, Spf45,
spg, Spg7, SPH93, spi, spict, spidey, spin, Spindly, spir, spirit, Sply, Spn, spn-A, spn-B, spn-D, spn-E, spn-F, Spn-RA, Spn27A, Spn28Db, Spn31A, Spn42Da, Spn42De, Spn55B, Spn77Bb,
Spn88Ea, Spn88Eb, SPoCk, SPoCk-RC, spoon, Spp, SppL, Spps, Spred, spri, sprt, Sps1, Sps2, Spt, Spt-I, Spt20, Spt3, spt4, Spt5, Spt6, Spt7, Spx, spz, spz6, sqd,
sqh, Sqor, squ, sr, Sr-CI, Sr-CIII, Sr-CIV, sra, Sras, Src42A, Src64B, SREBP, Srg3, srl, Srlp, srp, Srp14, Srp14-RB, Srp19, Srp54, Srp54k, Srp68, Srp72, Srp9, SRPK,
SRPK-RA, SRPK-RB, SRPK-RC, SrpRbeta, Srrm1, Srrm234, srw, Sry-alpha, Sry-beta, Sry-delta, ss, Ssadh, Ssb-c31a, Ssdp, Ssdp-RB, Sse, ssh, Ssk, Ssl1, ssp, ssp2, ssp3, SsRbeta, Ssrp, sstn,
Ssu72, ssx, sta, stac, stai, stai-RB, Stam, Start1, stas, Stat92E, stau, stc, stck, ste24a, step, stg, sti, stil, Stim, Sting, Stip1, stj, stj-RB, stl, Stlk,
stmA, Stoml2, strat, Strica, Strip, Strn-Mlck, Strn-Mlck-RB, Strump, Stt3A, Stt3B, STUB1, stv, stwl, stx, sty, Su(dx), su(f), Su(fu), Su(H), su(Hw), Su(P), su(sable), Su(Tpl), Su(var)2-10, Su(var)2-10-RG,
Su(var)2-10-RI, Su(var)2-HP2, Su(var)205, Su(var)3-3, Su(var)3-7, Su(var)3-9, su(w[a]), Su(z)12, Su(z)2, sub, subdued, Sucb-RA, sud1, sug, Sugb, Sulf1, Sumo, sun, sunn, superdeath, Sur-8, Surf1, Surf4, Surf6, sut1,
sut3, SuUR, Suv3, sv, Svil, Svip, svp, svr, sw, swa, Swim, SWIP, Swip-1, swm, sws, Sws1, Swt1, sxc, Sxl, Syb, syd, Sym, Syn1, Syn2, Syn2-RE,
Synd, syndapin, Syngr, Synj, Syp, Sys1, Syt14, Syx13, Syx16, Syx17, Syx18, Syx1A, Syx4, Syx5, Syx6, Syx7, Syx8, t-cup, T3dh, T48, Tab2, tacc, tacc-RA, tacc-RE, Taf1,
Taf10, Taf10b, Taf11, Taf12, Taf13, TAF1B, TAF1C-like, Taf2, Taf3, Taf4, Taf5, Taf6, Taf7, Taf8, Taf9, tai, tai-RA, Tailor, Tak1, Taldo, tamo, Tango1, Tango10, Tango11, Tango14,
Tango2, Tango4, Tango5, Tango6, Tango9, tank, tant, Tao, Tap42, tapas, Tapdelta, tara, Targ1, Targ2, Targ3, Task7, Tasp1, tau, tay, Taz, Tb, Tbc1d15-17, TBC1D16, Tbc1d22, TBC1D23,
TBC1D5, TBC1d7, Tbc1d8-9, Tbca, Tbcb, Tbcc, Tbcd, Tbce, TbCMF46, Tbp, TBPH, Tcs3, Tcs5, Tcs6, Tctp, Tdg, Tdrd3, tea, tef, tefu, Teh1, Tehao, Tehao-RA, tei, tej,
Tektin-C, temp, Ten-a, Tep1, Tep2, Tep3, Tep4, TepIV-RA, TER94, Tes, Tet, tex, tey, TFAM, Tfb1, Tfb4, Tfb5, TfIIA-L, TfIIA-S, TfIIB, TfIIEalpha, TfIIEbeta, TfIIFalpha, TfIIFbeta, TfIIS,
Tg, Tgi, tgo, Tgs1, Tgt, TH1, THADA, Thd1-RA, THG, tHMG1, tHMG2, tho2, thoc5, thoc6, thoc7, Thor, thr, ThrRS, ths, ths-RA, thw, Tif-IA, Tig, Tim10, Tim17b,
Tim17b1, Tim22, Tim23, Tim8, Tim9a, Tim9b, timeout, Timp, tin, Tina-1, tinc, Tip60, Tis11, Tk, tko, TkR99D, tkv, tkv-RA, tkv-RC, Tl, Tlk, tlk-RC, Tm1, TM4SF, TM9SF2,
TM9SF3, TM9SF4, Tmem18, Tmem214, TMEM216, Tmem63, Tmep, Tmf, Tmhs, tmod, tmod-RA, tmod-RC, TMS1-RA, Tmtc3, Tmx3, tna, tna-RB, Tnks, Tnpo, Tnpo-SR, Tob, toc, toc-RF, tok, Toll-7,
Tollo, Tom20, Tom40, Tom7, Tom70, Tomosyn, Top1, Top2, Top3alpha, Top3beta, Topors, mTor, TORIP, Torsin, tos, TotA, tou, tow, toy, TP53INP, Tpc1, Tpi, TpnC73F, TppII, Tpr2,
Tpst, Tpt, tra, tra2, Traf4, Traf6, tral, TRAM, Trap1, Trax, Trax-RB, trbd, trbl, trc, Trc8, Tre1, Treh, trem, Tret1-1, Trf, Trf2, Trf4-1, trh, Trim9, trio,
trio-RA, trio-RE, Trissin, trk, Trl, trmt10a, trmt44, Trmt6, Trmt61, trol, Trp1, Trp1-RB, Trpgamma, Trpm, TrpRS, TrpRS-m, trr, Trs20, Trs23, Trs31, Trs33, trsn, trus, trx, Trx2,
Trxr1, TrxT, Try29F, Ts, Tsc1, Tsen15, Tsen2, Tsen34, Tsen54, Tsf2, Tsf3, TSG101, tsh, Tsp, Tsp26A, Tsp39D, Tsp3A, Tsp42Ed, Tsp42Ee, Tsp42Ef, Tsp42Eg, Tsp42Ej, Tsp47F, Tsp66E, Tsp86D,
Tsp96F, Tsp97E, Tspo, tsr, Tsr1, tst, tsu, Ttc1, Ttc19, Ttc7, Ttd14, tth, Tti1, ttk, TTLL12, TTLL15, TTLL4A, TTLL4B, TTLL5, ttm50, ttv, tty, tub, tud, Tudor-SN,
tum, tun, tup, Tusp, Tusp-RC, tut, tutl, twe, tweek, twf, twi, twin, twit, twr, tws, twy, twz, tx, Txl, tyf, TyrRS, TyrRS-m, tzn, U2A, U2af38,
U2af50, U3-55K, U4-U6-60K, Uba1, Uba2, Uba3, Uba4, Uba5, Ubc10, Ubc2, Ubc4, Ubc6, Ubc7, UbcE2H, UbcE2M, Ube3a, Ube4B, Ubi-p5E, Ubi-p63E, ubl, UBL3, Ublcp1, Ubqn, Ubr1, Ubr3,
Uch, Uch-L5, Uck, Ucp4A, udd, udt, Uev1A, Ufc1, Ufd1, Ufd4, Ufl1, Ufm1, Ufsp1, Ugalt, Uggt, UGP, UGP-RE, Ugt302C1, Ugt303B2, Ugt316A1, Ugt317A1, Ugt35A1, Ugt35C1, Ugt35D1, Ugt36A1,
Ugt37D1, Ugt50B3, Ugt86Dd-RB, UK114, Ulp1, unc, unc-104, Unc-115a, unc-119, unc-13, unc-13-RB, unc-13-RC, unc-4, unc-45, unc-5, Unc-76, uncNacbeta, und, unk, uno, Unr, upd2, upd3, Upf1, Upf2,
Upf3, upSET, Uqcc1, UQCR-11, UQCR-14, UQCR-6.4, UQCR-C1, UQCR-C2, UQCR-Q, uri, Urm1, Urod, Uros1, Use1, Usf, Usf-RB, ush, usp, Usp1, Usp10, Usp12-46, Usp14, Usp15-31, Usp16-45, Usp2,
Usp20-33, Usp30, Usp32, Usp39, Usp47, Usp5, Usp7, Usp8, Utx, Uvrag, Uxs, Uxt, uzip, ValRS, ValRS-m, Vamp7, Vang, vap, Vap33, vari, vari-RB, vas, Vav, veil, velo,
Veneno, ver, vers, vfl-RB, vg, Vha100-1, Vha100-2, Vha13, Vha14-1, Vha16-1, Vha16-5, Vha26, Vha36-1, Vha44, Vha55, Vha68-1, Vha68-2, VhaAC39-1, VhaAC45, VhaM9.7-a, VhaM9.7-b, VhaM9.7-c, VhaPPA1-1, VhaSFD, Vhl,
viaf, vib, vig, vig2, vih, vimar, Vinc, vir, vir-1, vis, vito, vkg, vkg-RA, vlc, Vlet, vls, Vm26Aa, Vm32E, Vmat, Vml, vnc, Vps11, Vps13, Vps13B, Vps13D,
Vps15, Vps16A, Vps16B, Vps2, Vps20, Vps20-RA, Vps24, Vps25, Vps26, Vps28, Vps29, Vps33B, Vps35, Vps36, Vps37B, Vps39, Vps4, Vps45, Vps50, Vps51, Vps52, Vps53, Vps60, Vps8, vret,
vri, Vrp1, Vrp1-RE, vsg, Vsp37A, Vsx1, Vsx2, Vta1, vtd, vtd-RA, Vti1a, Vti1b, vvl, wac, wake, wal, wap, wapl, wash, WASp, waw, wb, wb-RB, Wbp2, wcd,
wcy, wda, wdb, wde, Wdfy2, wdn, Wdr24, Wdr33, Wdr37, Wdr59, Wdr62, WDR79, Wdr81, Wdr82, Wdr92, wds, wech, Wee1, wek, wfs1, wg, wge, wgn, whd, wisp,
wit, wkd, wls, wmd, wnd, Wnk, Wnt5, woc, woc-RB, wol, wrd, wrm2, WRNexo, Wsck, wts, wuho, wun, wun2, wus, Wwox, X11L, x16, Xbp1, Xe7, xit,
xmas, XNP, Xpac, Xpc, Xpd, Xpd-RA, Xport-A, Xport-B, XRCC1, Xrcc2, Xrp1, Xxylt, yata, yellow-f, yellow-f2, yellow-h, yem, Yeti, Yif1, yin, Yip1d1, yki, Ykt6, YL-1, YME1L,
Ype, yps, yrt, Ythdc1, Ythdf, ytr, yuri, z, Z600, Zaf1, ZAP3, Zasp66, ZC3H3, Zcchc7, zda, Zdhhc8, zetaCOP, zetaCOP-RA, zf30C, zfh1, zfh2, Zfrp8, Zfrp8-RA, Zif, zip,
Zip102B, Zip48C, Zip88E, Zip89B, Zip99C, ZIPIC, Zir, Ziz, zld, Zmynd8, Zn72D, ZnT35C, ZnT41F, ZnT49B, ZnT63C, ZnT77C, ZnT86D, zormin, zpg, Zpr1, zuc, Zw, Zw10, Zwilch, Zyx
